TPD52L3 (Homo sapiens): relations recorded in curated interaction databases

TPD52L3 interacts with AGTRAP (IntAct/BioGRID) [PMID 25416956]; APP (BioGRID) [PMID 21832049]; CMTM5 (IntAct/BioGRID) [PMID 21516116, 25416956]; GABPA (BioGRID) [PMID 33961781]; GABPB1 (BioGRID) [PMID 33961781]; H1-5 (IntAct/BioGRID) [PMID 30021884]; H2BC21 (IntAct/BioGRID) [PMID 30021884]; H3-4 (IntAct/BioGRID) [PMID 30021884]; MYO18A (BioGRID) [PMID 33961781]; NFIC (IntAct/BioGRID/HPRD) [PMID 16189514]; TPD52 (IntAct/BioGRID/HPRD) [PMID 16631610, 33961781]; TPD52L1 (IntAct/BioGRID/HPRD) [PMID 16631610, 33961781]; TPD52L2 (IntAct/BioGRID/HPRD) [PMID 16631610, 33961781]; TRIM55 (IntAct/BioGRID) [PMID 31391242]; TRIM63 (BioGRID) [PMID 31391242].